Gene list: replication fork (GO:0005657)
Species: Caenorhabditis elegans
Database: WormEnrichr library GO Cellular Component 2018
Set type: genes annotated to a Gene Ontology cellular component

Genes (9):
- rad-51 (DNA repair protein RAD51 homolog)
- Y116F11A.1 (ATP-dependent DNA helicase)
- him-6 (RecQ-like DNA helicase blm-1)
- pif-1 (ATP-dependent DNA helicase;ATP-dependent DNA helicase PIF1)
- polh-1 (DNA polymerase eta)
- ctf-4 (WDHD1/CFT4 second beta-propeller domain-containing protein)
- wrn-1 (ATP-dependent helicase wrn-1)
- smrc-1 (SWI/SNF-related matrix-associated actin-dependent regulator of chromatin subfamily A-like protein 1 homolog)
- C11G6.2 (ATP-dependent DNA helicase)
